# intermediate filament cytoskeleton organization

Organism: Gallus gallus
Source: Gene Ontology annotations
Aspect: biological process
Evidence codes: IBA biological aspect of ancestor; IEA electronic annotation; ISS sequence or structural similarity

A process that is carried out at the cellular level which results in the assembly, arrangement of constituent parts, or disassembly of cytoskeletal structures comprising intermediate filaments and their associated proteins.

Genes annotated directly (3):
- CSNK1A1 (casein kinase 1 alpha 1): involved in, ISS
- KRT18 (keratin 18): involved in, IBA; IEA
- SACK1H (scaffolding CK1 anchoring protein H): involved in, IBA; IEA

Genes annotated directly: involved in, IEA; IBA (6):
- DSP (desmoplakin)
- DST (dystonin)
- EVPL (envoplakin)
- LOC107050955 (plectin-like)
- MACF1 (microtubule-actin crosslinking factor 1)
- PPL (periplakin)

Genes annotated directly: involved in, IEA (4):
- A0A8V0XF91
- TOR1A (torsin family 1 member A)
- LOC121109863 (microtubule-actin cross-linking factor 1-like)
- SYNM (synemin)

Further genes annotated to more specific terms (42):
A0A8V0ZYG9, KRT23, KRT7, PRPH, KRT75L1, LOC768978, AGFG1, KRT13, NEFL, KRT80, KRT5, KRT3, KRT40, VIM, KRT14, BFSP2, LOC112529929, KRT75L4, A0A8V0ZNK1, A0A8V1A8U0, LOC100857659, DNAJB6, KLHL24, NEFM, LOC107055419,
KRT17, KRT75L2, KRT6A, KRT9, PKP1, ATF2, DES, KRT75, LOC771995, LOC121107692, GFAP, KRT10, A0A8V0YZ16, LOC431300, KRT24, PKP2, NEFH

Identifier: GO:0045104
Synonyms: intermediate filament cytoskeleton organisation
Parent terms: is a cytoskeleton organization; is a intermediate filament-based process
Child terms with annotated genes: intermediate filament polymerization or depolymerization (1); intermediate filament organization (44); neurofilament cytoskeleton organization (1); postsynaptic intermediate filament cytoskeleton organization (3)
